Organism: Mus musculus
Source: ChIP-Atlas target genes
Method: ChIP-seq peaks within 1 kb of the transcription start site, averaged over public experiments; at most 1,000 genes are listed

Genes ranked by mean peak score (316):
Oasl1, Ldhc, Asmt, Scrt1, Vmn2r4, Rph3al, Gcm2, Mark4, Klk11, Plscr2, Cfap251, P4ha3, 4930503B20Rik, Itprid1, Nrxn3, Tmcc3, Fcrl1, Zfp579, Stk32c, Pzp2, Fam107b, Ccl24, Grin2d, Grip2, Pth2,
Ppp1r14a, Gxylt2, Chac1, Dlgap3, Icos, Dmbt1, Arhgef15, Bex6, Sox6, Cabp2, Klk5, Lactb, Nr5a1, Cyp2d9, Krtap5-3, Hrh4, Krtap12-1, Scn10a, Cyp1a2, Dao, Sarnp, Ormdl2, Sgk2, Atp9a, Comp,
Ptms, Rbp2, Kif2b, 4930438A08Rik, Or1e34, Ly6g6e, Proca1, Or5af1, Oas3, Tmem132b, Or51s1, Sema4a, Plcb3, Exoc3l4, Rab7b, Sbk3, Hoxa2, Cdh24, Ceacam20, Ceacam18, Or9e1, Spaca6, Slc29a1, Or2y1c, Ca11,
Spata31e2, Or52j3, Serpina3k, Echs1, Rapgefl1, Defb29, Loxl3, Or51k2, Gng7, Slamf7, Spx, Cdc14b, Ndufa10, Slc25a21, Clec18a, Tm6sf2, Stpg1, Nipal3, Grm1, Ankrd68, Gbp9, Aqp5, Krtap21-1, Gpr132, Or6c8b,
Lat2, Trappc14, Slc17a7, Cpne7, Cst6, Or11h6, Clec10a, Mb, Dpp6, Tmem98, Slc2a7, Hsd17b13, Xrcc3, Cbr2, Or9g3, Lce1f, Prop1, Mycbp2, Adamts13, Lyrm7, Gm6650, Arhgap26, Csrnp1, Kcne3, Npw,
Cd300ld3, Tnf, Arap1, Abcc10, Hsd11b1, Clec4a1, Usp30, Tmem95, Or8b9, Aqp1, Mt3, Mgmt, Dyrk1b, Dmp1, Abca8a, Sectm1a, Pdzd9, Rnf11, Actn2, Tbx1, Hspa12b, Hpn, Sphk2, Slfn4, Vstm2l,
Asb2, Map2k2, Hdac7, Zfp677, Svbp, Dux, Wmp, Erdr1x, Zmat2, Abcc2, Zfp146, Krtap6-2, Eps8l3, Dgka, Inka2, Catip, Ncapd2, Slc6a12, Ptchd4, Pdgfra, Ptprn2, Pmvk, Sgk1, Ripor1, Sgsm1,
Nfkbil1, Atp6v1g2, Vmn2r23, Pcdhga9, Hapln4, Fbxo46, Cstf1, Ccr2, Aurka, Zfp60, Klrb1a, Cox8c, Bpifb2, Dennd1c, Adgre1, Bin2, Fkbp4, Tnk1, Lgi4, Vmn1r44, Nacad, Krt78, Adra1d, Aadacl4, Gsx1,
Cela2a, Cacna1e, 4930519F16Rik, Tat, Mtmr2, Tlk2, Or10h1b, Errfi1, Or4d2b, Tmem229b, Wscd2, Flacc1, Smok2b, Phf24, Marchf4, Limch1, Dio1, Cyp2c23, Nsmce1, Eya2, Ddc, Tada2b, Sp7, Cfap184, Duxbl1,
Clstn3, 1700024J04Rik, Csf2rb, 4930474N05Rik, Fxyd7, Crx, Wfdc5, Vmn1r57, Selplg, Cel, Braf, Or51l14, Aspdh, Mmel1, Lpcat2b, Sstr3, Ren2, Ren1, Or2z8, Ifi202b, Crebl2, Klk12, Dchs1, Unc119, Ppfibp2,
Tnip3, Psmb4, Plb1, H2-Ea, Emid1, Coq8b, Apol10a, 4921539E11Rik, Tbxa2r, Zfp383, Sars2, Rab5c, Jaml, Ifna12, Epb41l1, Dmc1, Fcer2a, Vmn1r53, Or8j3c, Gjb4, Brsk1, Nlrp10, Sftpc, Slc35a4, Apbb3,
Lypd5, Vmn1r205, Lrrn3, Itga1, Alox5ap, Agrn, Dgkd, Etnk2, Or8b12c, Ccdc33, Slc36a1, Gm51573, Wdr49, Pm20d1, Defb6, Zfp781a, Krt9, 2010315B03Rik, Mgat3, Slfn2, Ncoa3, Cyp27a1, Cabp5, Cryba4, Acrbp,
Gramd2a, Sprr4, Rab23, Nectin2, Krtap5-1, Adam19, Pianp, Vmn1r23, Il11, Deaf1, Cox7a2l, Ctdspl, Vcl, Sp110, Sox2, Cdc7

Factor: Gmnn (geminin)
